Organism: Homo sapiens
Source: miEAA, GO Annotations indirect mature

microRNAs (90):
hsa-miR-324-5p, hsa-miR-200c-3p, hsa-miR-4467, hsa-miR-5591-5p, hsa-miR-127-5p, hsa-miR-548ap-5p, hsa-miR-216a-3p, hsa-miR-548i, hsa-miR-4691-5p, hsa-miR-548d-5p, hsa-miR-6726-5p, hsa-miR-4688, hsa-miR-548o-5p, hsa-miR-6085, hsa-miR-6824-5p, hsa-miR-4300, hsa-miR-6789-5p, hsa-miR-548as-5p, hsa-miR-185-5p, hsa-miR-200b-3p, hsa-miR-429, hsa-miR-548am-5p, hsa-miR-486-3p, hsa-miR-888-3p, hsa-miR-412-3p,
hsa-miR-4704-3p, hsa-miR-8084, hsa-miR-6827-5p, hsa-miR-548ae-5p, hsa-miR-6132, hsa-miR-548ab, hsa-miR-3667-3p, hsa-miR-4306, hsa-miR-5192, hsa-miR-377-3p, hsa-miR-548au-5p, hsa-miR-6721-5p, hsa-miR-548y, hsa-miR-4441, hsa-miR-6836-5p, hsa-miR-6792-3p, hsa-miR-548ak, hsa-miR-6791-5p, hsa-miR-504-5p, hsa-miR-6722-3p, hsa-miR-6777-3p, hsa-miR-484, hsa-miR-6090, hsa-miR-4763-3p, hsa-miR-4292,
hsa-miR-559, hsa-miR-1207-5p, hsa-miR-548bb-5p, hsa-miR-6770-3p, hsa-miR-3192-5p, hsa-miR-548b-5p, hsa-miR-8065, hsa-miR-6730-3p, hsa-miR-615-3p, hsa-miR-548ar-5p, hsa-miR-4644, hsa-miR-3620-3p, hsa-miR-548c-5p, hsa-miR-1909-3p, hsa-miR-548h-5p, hsa-miR-4462, hsa-miR-2277-3p, hsa-miR-4278, hsa-miR-451a, hsa-miR-6754-5p, hsa-miR-8485, hsa-miR-3914, hsa-miR-6813-5p, hsa-miR-6749-3p, hsa-miR-548ad-5p,
hsa-miR-548aq-5p, hsa-miR-548a-5p, hsa-miR-3681-3p, hsa-miR-4270, hsa-miR-548ay-5p, hsa-miR-920, hsa-miR-6820-5p, hsa-miR-6743-5p, hsa-miR-548w, hsa-miR-548j-5p, hsa-miR-1234-3p, hsa-miR-4787-5p, hsa-miR-20a-5p, hsa-miR-7107-5p, hsa-miR-128-3p

microRNA set: metanephric proximal tubule development (GO:0072237)
